Organism: Homo sapiens
Source: Enrichr library DisGeNET
Set type: genes associated with a disease
Resource: https://www.disgenet.org

Genes (191):
MEN1, L3MBTL1, KCNH1, EPHB2, GSTT1, KLRF1, P2RX7, DLEU2, CSF2, SOX11, PTPN7, WNT5A, FLT3, WT1, IRF8, PML, ABCG2, PA2G4, HLA-DPB1, BCL11B, SDC4, S100A4, TET1, KMT2A, SOAT1,
PCNA, MARCKSL1, FIP1L1, CLEC2B, CCND2, PTTG1, HIP1, NFE2L3, IL4, HOXB4, WLS, BCL6, PTP4A2, MYC, A4GALT, BBC3, BCL2, HOXA@, ATF2, FGF2, SMCHD1, PIK3CG, FOXO3, MTTP, HSPA5,
CIB1, MIR22, PAG1, BCL2L1, STAT3, FN1, IRF1, IGK, SAMSN1, MRO, KDM1A, REL, SPRY2, PTPRA, PHF6, LEP, ABCB1, SYK, PMP22, CREBBP, ZNF300, TP53, PBX1, EP300, DCK,
MIR203A, SAI1, CD6, PIK3CB, ZNF10, MET, ATN1, ARHGAP24, TET2, DPP4, FMNL1, TFRC, SF3B1, EGLN2, GJA8, ABL1, AVEN, PPARG, TBC1D9, STAT5A, BAX, PRAME, ETS1, PDGFRA, AKT1,
MIXL1, TERT, TRBV20OR9-2, PON1, BCL11A, RET, IKZF1, TGFA, LONP1, VPREB1, IRF4, FAS, JAK2, PCBP4, FRA16D, EPHA3, ESR1, MYB, KHSRP, DICER1, KIT, LEF1, SLC3A2, NUP98, MAPK1,
CTNNA1, HNF4A, IRF5, PLK1, TP73, KLHL1, CDK6, ETV6, PIM1, MIR150, HIC1, DLEU1, MIR17HG, BCL2A1, ABCC2, CCND1, FES, IL6, PAX5, CDK4, LXN, CDKN2A, EIF4E, HMOX1, FOXP1,
LEPR, U2AF1, SLC26A3, PIK3CD, IGH, S1PR2, FHIT, KDM2B, PCM1, SRSF3, STAT5B, OPN1LW, CD40LG, TSGA10, IL2, PTPN11, IGF1R, NCAM1, WNT4, HTT, CD79B, MIR15A, ABCC1, LINC01194, CSF1R,
RUNX1, BCR, CEP43, ITGA5, MIR142, TNF, CDKN1B, SPN, SYCE1L, HMGA1, DKK1, VENTX, CHD8, WWOX, PIK3CA, WAS

Gene list: Hematopoietic Neoplasms
